Organism: Homo sapiens
Source: miEAA, GO Annotations indirect mature

microRNAs (34):
- hsa-let-7b-5p
- hsa-miR-1297
- hsa-miR-1305
- hsa-miR-132-3p
- hsa-miR-223-3p
- hsa-miR-26a-5p
- hsa-miR-26b-5p
- hsa-miR-298
- hsa-miR-326
- hsa-miR-335-5p
- hsa-miR-3613-3p
- hsa-miR-3675-3p
- hsa-miR-3677-5p
- hsa-miR-3688-5p
- hsa-miR-4275
- hsa-miR-4282
- hsa-miR-4460
- hsa-miR-4465
- hsa-miR-4470
- hsa-miR-4524b-3p
- hsa-miR-4684-5p
- hsa-miR-4727-3p
- hsa-miR-495-3p
- hsa-miR-498-5p
- hsa-miR-548c-3p
- hsa-miR-548u
- hsa-miR-551b-5p
- hsa-miR-5688
- hsa-miR-5697
- hsa-miR-627-3p
- hsa-miR-7161-5p
- hsa-miR-8084
- hsa-miR-877-3p
- hsa-miR-92a-3p

microRNA set: paranodal junction assembly (GO:0030913)
